myelin maintenance
Canis lupus familiaris, Gene Ontology annotations

The process of preserving the structure and function of mature myelin. This includes maintaining the compact structure of myelin necessary for its electrical insulating characteristics as well as the structure of non-compact regions such as Schmidt-Lantermann clefts and paranodal loops. This does not include processes responsible for maintaining the nodes of Ranvier, which are not part of the myelin sheath.

Identifier: GO:0043217
Synonyms: myelin sheath maintenance
Parent terms: is a plasma membrane organization; part of myelination
Child terms with annotated genes: central nervous system myelin maintenance (3); peripheral nervous system myelin maintenance (4)
Aspect: biological process
Evidence codes: IEA electronic annotation

Genes annotated directly (3):
- ABCD1 (ATP binding cassette subfamily D member 1): involved in, IEA
- ABCD2 (ATP binding cassette subfamily D member 2): involved in, IEA
- DEGS1 (delta 4-desaturase, sphingolipid 1): involved in, IEA

Further genes annotated to more specific terms (7):
- CLU (clusterin)
- PALS1 (protein associated with LIN7 1, MAGUK p55 family member)
- PRX (periaxin)
- PLEC (plectin)
- MYRF (myelin regulatory factor)
- NDRG1 (N-myc downstream regulated 1)
- FA2H (fatty acid 2-hydroxylase)
